# Chondrosarcoma

Organism: Homo sapiens
Source: Harmonizome dataset ClinVar Gene-Phenotype Associations 2025
Set type: phenotype
Association: gene-phenotype associations by crowd-sourced curation
Measurement: genetic association by literature curation

A slowly growing malignant neoplasm derived from cartilage cells, occurring most frequently in pelvic bones or near the ends of long bones, in middle-aged and old people. Most chondrosarcomas arise de novo, but some may develop in a preexisting benign cartilaginous lesion or in patients with ENCHONDROMATOSIS. (Stedman, 25th ed). A malignant mesenchymal tumor arising from cartilage-forming tissues involving the bones. It affects middle-aged to elderly adults, and the pelvic bones, ribs, shoulder girdle, and long bones are the most common sites of involvement. Most chondrosarcomas arise de novo, but some may develop in a preexisting benign cartilaginous lesion. (Experimental Factor Ontology, EFO_0000333)

Genes (1):
- EXT1 (exostosin glycosyltransferase 1)

Link: http://www.omim.org/entry/PS133700
